# PRDX5

Organism: Homo sapiens
Source: Harmonizome dataset Pathway Commons Protein-Protein Interactions
Set type: interacting protein
Association: protein-protein associations from low-throughput or high-throughput protein-protein interaction data
Measurement: association by data aggregation

peroxiredoxin 5. This gene encodes a member of the peroxiredoxin family of antioxidant enzymes, which reduce hydrogen peroxide and alkyl hydroperoxides. The encoded protein may play an antioxidant protective role in different tissues under normal conditions and during inflammatory processes. This protein interacts with peroxisome receptor 1. The crystal structure of this protein in its reduced form has been resolved to 1.5 angstrom resolution. This gene uses alternate in-frame translation initiation sites to generate mitochondrial or peroxisomal/cytoplasmic forms. Three transcript variants encoding distinct isoforms have been identified for this gene. [provided by RefSeq, Jul 2008] (NCBI Entrez Gene Database, 25824)

Genes (451):
AARS2, AASDHPPT, AASS, ABCB7, ABRAXAS1, ABRAXAS2, ACAD9, ACADVL, ACOT9, ACTN1, AFG3L2, AGK, AHCY, AHNAK, AHSG, AIFM1, ALDH18A1, ALDH1B1, ALDH1L2, ALDH2, ALDOA, ANXA1, ANXA3, ANXA5, AP2M1,
APMAP, APP, ARF1, ARF4, ATAD1, ATAD3A, ATAD3B, ATF2, ATP1A1, ATP2A2, ATP2A3, ATP5F1A, ATP5F1B, ATP5F1C, ATP5MG, ATP5PB, ATP5PD, ATP5PO, B2M, BABAM1, BABAM2, BASP1, BCAP31, BRCC3, BSG,
C1QBP, CALM1, CALR, CALU, CANX, CAP1, CCDC90B, CCT2, CCT3, CCT4, CCT5, CD44, CFL1, CHCHD1, CLIC1, CLPX, COLGALT1, COQ8A, COX4I1, CPT2, CS, CSTB, CTNNB1, CTNND1, CTTN,
CYC1, CYCS, DAP3, DBT, DDOST, DDX28, DDX39A, DDX39B, DES, DHX30, DIS3, DLD, DNAJA3, E2F4, E2F5, ECH1, ECI1, EEF1D, EEF2, EIF4H, EIF5A, ENO1, ERAL1, ERLIN2, ERO1A,
ERP29, ETFA, FARS2, FASTKD1, FASTKD2, FH, FLAD1, FSCN1, FUBP1, GADD45GIP1, GANAB, GAPDH, GINS4, GLDC, GLS, GLUD1, GLUD2, GMPS, GNAL, GNB2, GOLGA4, GPT2, GRPEL1, GRSF1, GSTP1,
GTPBP10, H4C6, HADHA, HADHB, HARS2, HBA2, HDAC3, HDHD5, HK1, HNF4A, HNRNPA2B1, HNRNPDL, HNRNPH1, HSBP1, HSD17B10, HSP90AA1, HSP90AB1, HSP90B1, HSPA1B, HSPA9, HSPB1, HSPD1, HSPE1, HSPH1, IFT27,
IGBP1, IGF2BP2, IKBKE, IMMT, ISCA1, ITGA2, ITGB1, ITGB4, KARS1, KRT18, KRT7, KRT8, LDHA, LDHB, LETM1, LIN37, LIN52, LIN54, LIN9, LONP1, LRPPRC, LRRC47, MALSU1, MARCKS, MAX,
MCAT, MCCC2, MCU, MDH1, MDH2, MDM2, ME2, MELK, METTL17, MICU1, MIMS1, MMAB, MMUT, MOV10, MRM1, MRM3, MRPL1, MRPL10, MRPL11, MRPL12, MRPL13, MRPL14, MRPL15, MRPL16, MRPL17,
MRPL18, MRPL19, MRPL2, MRPL20, MRPL21, MRPL22, MRPL24, MRPL27, MRPL28, MRPL3, MRPL32, MRPL37, MRPL39, MRPL4, MRPL40, MRPL41, MRPL43, MRPL44, MRPL46, MRPL47, MRPL48, MRPL49, MRPL50, MRPL51, MRPL53,
MRPL54, MRPL55, MRPL58, MRPL9, MRPS10, MRPS11, MRPS14, MRPS15, MRPS16, MRPS17, MRPS18A, MRPS18B, MRPS2, MRPS21, MRPS22, MRPS23, MRPS24, MRPS25, MRPS26, MRPS27, MRPS28, MRPS30, MRPS31, MRPS34, MRPS35,
MRPS5, MRPS6, MRPS7, MRPS9, MRRF, MTG1, MTIF2, MTPAP, MTRES1, MYBL1, MYBL2, MYC, MYDGF, MYL6, NACA, NCOR1, NDUFA13, NDUFA5, NDUFA9, NDUFAF3, NDUFS1, NDUFS2, NDUFS3, NDUFS8, NDUFV1,
NGRN, NIPSNAP1, NME2P1, NME4, NOA1, NPM1, NRF1, NSF, NSFL1C, NSUN4, OAT, OXA1L, P4HB, PARK7, PARS2, PBDC1, PCBP1, PCCB, PCNA, PDAP1, PDHA1, PDIA3, PDIA4, PDK3, PEX5,
PFN1, PGAM1, PGAM5, PGK1, PHB1, PHB2, PINX1, PKM, PLK1, PMPCA, PMPCB, PNPT1, POLDIP2, POLRMT, PPIA, PPIB, PPIF, PRDX1, PRDX2, PRDX3, PRDX4, PRDX6, PRKAG1, PRORP, PSMA4,
PSMD2, PSRC1, PTCD1, PTCD3, PTGR1, PTMS, PTPN1, PTPN23, PUS1, PUSL1, PYCR2, RAB11A, RAB14, RAB2A, RAB2B, RAB7A, RAD23B, RANGAP1, RARS2, RBBP4, RBFA, RBL2, RCC1L, RHOC, RPLP2,
RPN1, RPS12, RPUSD3, RPUSD4, RTN4, S100A10, S100A11, S100A2, SARS2, SDHA, SEC24A, SERPINH1, SFN, SFXN1, SFXN4, SHMT2, SLC25A1, SLC25A10, SLC25A11, SLC25A12, SLC25A13, SLC25A18, SLC25A3, SLC25A4, SLC25A5,
SLC25A6, SLC2A1, SLC3A2, SLC4A2, SLIRP, SOD1, SQOR, SRP9, SSBP1, STAM, STIP1, STOML2, SUCLA2, SUMO1, SUPV3L1, TACSTD2, TAF1, TAGLN2, TARS2, TBL1XR1, TCP1, TEFM, TFAM, TFB1M, TFDP1,
TFDP2, TFRC, THNSL1, TIMM21, TIMM23, TIMM9, TMED10, TMLHE, TMX1, TNKS, TOMM40, TOP1, TPI1, TPM1, TPM3, TPM4, TRMT10C, TRUB2, TUBB, TUFM, TWNK, TXN, TXN2, TXNDC5, UBAP2,
UBC, UBE2A, UBE2B, UBXN1, UGGT2, UIMC1, UQCRC1, UQCRC2, UQCRFS1, VAMP2, VAPA, VARS2, VDAC1, VDAC2, VDAC3, VIM, VPS4A, VPS4B, WWOX, YARS2, YME1L1, YWHAB, YWHAG, YWHAZ, ZFYVE19,
ZNRD2

Link: http://www.ncbi.nlm.nih.gov/gene/25824
